Disease: spondyloepiphyseal dysplasia, sensorineural hearing loss, intellectual developmental disorder, and Leber congenital amaurosis
Species: Rattus norvegicus
Database: Alliance of Genome Resources disease annotations
Description: A syndrome characterized by early-onset retinal degeneration, sensorineural hearing loss, short stature, vertebral anomalies, epiphyseal dysplasia, and motor and intellectual delay that has material basis in homozygous or compound heterozygous mutation in NMNAT1 on chromosome 1p36.22.
Identifier: DOID:0112290
Synonyms: SHILCA; SHILCA Syndrome; SPONDYLOEPIPHYSEAL DYSPLASIA, SENSORINEURAL HEARING LOSS, IMPAIRED INTELLECTUAL DEVELOPMENT, AND LEBER CONGENITAL AMAUROSIS
Parent terms: is a autosomal recessive disease; is a spondyloepiphyseal dysplasia; is a sensorineural hearing loss; is a intellectual disability; is a Leber congenital amaurosis; is a syndrome
Evidence codes: IEA electronic annotation

Associated genes (1):
- Nmnat1 (nicotinamide nucleotide adenylyltransferase 1): implicated via orthology, IEA based on NMNAT1 (Hsa)
